Disease: branchiooculofacial syndrome
Species: Homo sapiens
Database: Alliance of Genome Resources disease annotations
Description: A syndrome that is characterized by low birth weight and growth retardation, bilateral branchial clefts.
Identifier: DOID:0050691
Synonyms: BOFS; BOF syndrome; branchial clefts with characteristic facies, growth retardation, imperforate nasolacrimal duct, and premature aging; branchio oculo facial syndrome; hemangiomatous branchial clefts lip pseudocleft syndrome; lip pseudocleft hemangiomatous branchial cyst syndrome
Parent terms: is a autosomal dominant disease; is a syndrome; is a Multiple Abnormalities
Evidence codes: IAGP association of genotype and phenotype

Associated genes (1):
- TFAP2A (transcription factor AP-2 alpha): implicated, IAGP
